# GOBP_INTERLEUKIN_5_MEDIATED_SIGNALING_PATHWAY

Organism: Homo sapiens
Source: MSigDB 2026.2.Hs, GO biological process

interleukin-5-mediated signaling pathway

Members (8):
- IL5RA (interleukin 5 receptor subunit alpha)
- JAK1 (Janus kinase 1)
- JAK2 (Janus kinase 2)
- STAT5A (signal transducer and activator of transcription 5A)
- CSF2RB (colony stimulating factor 2 receptor subunit beta)
- TYK2 (tyrosine kinase 2)
- IL5 (interleukin 5)
- LYN (LYN proto-oncogene, Src family tyrosine kinase)

Exact source: GO:0038043
